# CXCR5 chemokine receptor binding

Organism: Mus musculus
Source: Gene Ontology annotations
Aspect: molecular function
Evidence codes: IDA direct assay; ISO sequence orthology

Binding to a CXCR5 chemokine receptor.

Genes annotated directly (1):
- Cxcl13 (C-X-C motif chemokine ligand 13): enables, IDA PMID:9463416; ISO

Identifier: GO:0031724
Synonyms: type 1 Burkitt's lymphoma receptor binding
Parent terms: is a CXCR chemokine receptor binding
